TG(18:2(9Z,12Z)/20:5(5Z,8Z,11Z,14Z,17Z)/18:2(9Z,12Z))
Homo sapiens, Harmonizome dataset HMDB Metabolites of Enzymes

Link: http://www.hmdb.ca/metabolites/HMDB52786
Set type: metabolite
Association: protein-metabolite associations by manual literature curation
Measurement: association by literature curation

Genes (34):
- APOA1 (apolipoprotein A1)
- APOA4 (apolipoprotein A4)
- APOA5 (apolipoprotein A5)
- APOB (apolipoprotein B)
- APOC3 (apolipoprotein C3)
- APOE (apolipoprotein E)
- CD36 (CD36 molecule (CD36 blood group))
- CEL (carboxyl ester lipase)
- CES1 (carboxylesterase 1)
- CETP (cholesteryl ester transfer protein)
- CPT1A (carnitine palmitoyltransferase 1A)
- CPT1B (carnitine palmitoyltransferase 1B)
- CPT2 (carnitine palmitoyltransferase 2)
- DGAT1 (diacylglycerol O-acyltransferase 1)
- DGAT2 (diacylglycerol O-acyltransferase 2)
- LIPA (lipase A, lysosomal acid type)
- LIPC (lipase C, hepatic type)
- LIPE (lipase E, hormone sensitive type)
- LIPF (lipase F, gastric type)
- LIPG (lipase G, endothelial type)
- LPL (lipoprotein lipase)
- MGLL (monoglyceride lipase)
- MOGAT1 (monoacylglycerol O-acyltransferase 1)
- MOGAT2 (monoacylglycerol O-acyltransferase 2)
- MOGAT3 (monoacylglycerol O-acyltransferase 3)
- MTTP (microsomal triglyceride transfer protein)
- P4HB (prolyl 4-hydroxylase subunit beta)
- PLB1 (phospholipase B1)
- PNLIP (pancreatic lipase)
- PNLIPRP1 (pancreatic lipase related protein 1)
- PNLIPRP2 (pancreatic lipase related protein 2 (gene/pseudogene))
- PNPLA3 (patatin like domain 3, 1-acylglycerol-3-phosphate O-acyltransferase)
- PNPLA4 (patatin like domain 4, phospholipase and triacylglycerol lipase)
- SLC27A1 (solute carrier family 27 member 1)
